iModulon: anL iModulon
Species: Synechococcus elongatus PCC 7942
Database: iModulonDB, dataset elprecise300
Category: functional
Method: independent component analysis of an RNA expression compendium
Expression variance explained: 0.52%

Member genes:
- Synpcc7942_1784
- Synpcc7942_B2645
- Synpcc7942_B2646
- Synpcc7942_B2647
